Relations of Homo sapiens RABEP1 in MSigDB transcription factor motif sets, through Pathway Commons

RABEP1 has its expression controlled by GATA1; JUN; MAFG; NFE2; NFE2L2; SREBF1; TCF3.